Compound: PD218270
Species: Homo sapiens
Database: Probes & Drugs

Targets (8):
- KMT2A (lysine methyltransferase 2A): biochemical pActivity 4.4
- ALDH1A1 (aldehyde dehydrogenase 1 family member A1): biochemical pActivity 4.5
- GFER (growth factor, augmenter of liver regeneration): biochemical pActivity 5.42
- PTK2B (protein tyrosine kinase 2 beta): biochemical pActivity 5.55
- GAA (alpha glucosidase): biochemical pActivity 5.1
- KDM4E (lysine demethylase 4E): biochemical pActivity 4.75
- MAPT (microtubule associated protein tau): biochemical pActivity 4.65
- ADRA2C (adrenoceptor alpha 2C): cellular pActivity 5.82
